# phosphatidylinositol metabolic process (GO:0046488)

Organism: Caenorhabditis elegans
Source: WormEnrichr library Coexpression Predicted GO Biological Process 2018
Set type: genes predicted for the term from their co-expression with genes already linked to it

Genes (200):
acly-2, aka-1, algn-8, ani-2, apc-17, app-1, atl-1, C01F1.6, C17G10.1, cand-1, catp-6, cdc-48.1, cec-10, ced-3, ced-7, cept-2, cgh-1, chc-1, clh-5, clh-6, clk-2, cmtr-1, cogc-1, cpb-3, cpg-1,
crml-1, cua-1, cul-3, cye-1, cyld-1, czw-1, dab-1, daf-2, dagl-2, depd-5, dhc-1, dhhc-8, dna-2, drp-1, eel-1, efa-6, egg-5, ego-1, ehbp-1, eif-2A, elli-1, F22G12.4, F25G6.9, F26F2.7, F44E7.4,
farl-11, fcho-1, gex-3, gfat-2, gla-3, gld-3, gld-4, glh-2, glp-1, gop-1, hcp-1, hecd-1, him-1, hira-1, hmp-2, hrde-1, ikke-1, ima-1, ima-2, ints-1, ints-2, K12D12.5, kin-18, kin-4, klp-19,
lat-1, let-363, let-711, let-765, let-99, letm-1, lex-1, lin-36, lin-41, M04F3.5, marc-6, mdt-17, meg-1, mel-28, met-2, mex-5, mlst-8, mrck-1, mre-11, mrp-4, mrp-7, msh-6, mut-14, mut-7, natc-1,
nfx-1, nhl-2, nmy-2, nos-1, npp-10, npp-14, npp-15, npp-21, npp-3, npp-6, npp-9, nprt-1, ntl-2.2, ocrl-1, orc-1, pad-1, par-3, par-4, pgap-1, phka-1, pmr-1, pms-2, pold-1, pole-1, polq-1,
prg-1, psme-4, ptr-2, puf-3, puf-5, puf-8, R05D3.12, R06F6.8, rabx-5, rde-1, rga-3, rict-1, rme-2, rme-8, rod-1, rpn-1, rpn-2, rrf-3, rtel-1, sart-3, scc-2, sel-5, sep-1, sin-3, sinh-1,
skih-2, slfl-5, smc-4, smgl-1, snf-6, sqv-5, sqv-6, srgp-1, T05H10.1, T16G12.6, tat-3, tbc-2, tbc-9, tbcd-1, top-3B, tpp-2, tra-2, trpp-8, trr-1, uba-1, uba-2, ubr-1, ubr-5, ufd-3, unc-40,
unc-71, usip-1, usp28, vab-1, vha-7, vps-11, vps-16, vps-18, vps-35, vps-51, vps-54, wago-4, wee-1.3, wrn-1, xpd-1, xpf-1, Y54E10A.11, Y57A10A.31, zif-1, ZK524.4, ZK973.1, zwl-1, zyg-11, zyg-8, zyg-9
